GO term: poly(U) RNA binding
Species: Nakaseomyces glabratus CBS 138
Database: Gene Ontology annotations
Description: Binding to a sequence of uracil residues in an RNA molecule.
Identifier: GO:0008266
Synonyms: poly(U) binding
Parent terms: is a poly-pyrimidine tract binding
Aspect: molecular function
Evidence codes: IEA electronic annotation

Genes annotated directly (5):
- CAGL0I06721g: enables, IEA
- CAGL0M00874g: contributes to, IEA
- CAGL0G05115g: contributes to, IEA
- CAGL0J05764g: enables, IEA
- CAGL0C01419g: enables, IEA
